lipoma
Rattus norvegicus, Alliance of Genome Resources disease annotations

A cell type benign neoplasm that is composed of lipocytes.

Identifier: DOID:3315
Synonyms: atypical lipoma; atypical lipomas; benign lipomatous tumor; benign tumor of adipose tissue; Fatty Tumor; Hibernoma
Parent terms: is a cell type benign neoplasm; is a connective tissue benign neoplasm; is a Adipose Tissue Neoplasms
Child terms with annotated genes: CLOVES syndrome (1)
Evidence codes: IEA electronic annotation

Associated genes (1):
- Hmga2 (high mobility group AT-hook 2): implicated via orthology, IEA based on HMGA2 (Hsa)

Further genes annotated to more specific terms (1):
Pik3ca
